mmu-miR-499-5p
Mus musculus, RegNetwork

Targets (362):
Abhd17b, Adam10, Adcy2, Aebp2, Ago4, AI597468, AI987944, Ank, Ankrd13a, Ankrd40, Ankrd55, Areg, Arglu1, Arhgap12, Arhgap21, Arhgap30, Arhgef17, Arid2, Asb7, Atf2, Atp10b, Atp1a1, Atp2b1, AW146154, Azin2,
Bach2, BC017612, Bcl11b, Bhlhe23, Brpf3, Btla, C2cd5, Ccng1, Cd200, Cd2ap, Cdc27, Cdc6, Cdca4, Cdh2, Cdk13, Cdk14, Cdkn1a, Cdv3, Celf2, Cfl2, Cgrrf1, Chd9, Chl1, Cnn3, Cnot9,
Cntnap2, Col11a1, Col19a1, Col4a3, Colq, Cpd, Csnk1g1, Csnk2a2, Csrnp2, Ctf1, Dazl, Dcaf12, Ddx1, Ddx4, Dennd2b, Dennd2d, Desi2, Dnajb2, Dnmt1, Dntt, Doc2b, Dop1a, Dpysl2, Dtna, Edar,
Eef1a1, Eif1b, Eif4g2, Elavl2, Elavl4, Eml4, Enpp1, Enpp2, Epb41l2, Epha5, Epm2aip1, Eps8l3, Esrrg, Ets1, Eya4, Fam131b, Fam168a, Fam184a, Farp1, Fbxl5, Fbxo42, Fmn1, Fndc3a, Fnip1, Fnip2,
Foxn2, Foxp2, Fubp3, Fxr1, Fyn, Fzd4, Gabrb2, Gata4, Gcsh, Gfpt2, Glis1, Glyr1, Gnaq, Golm2, Gpc5, Gpc6, Gpr85, Gpx7, Grpr, Gsk3b, Gss, Gtf2a1, Gtf2b, Gxylt1, H2az1,
Hacd1, Hddc3, Hdgfl3, Herpud2, Hic2, Hnrnpa2b1, Hnrnph2, Hnrnph3, Hscb, Hspa2, Ibsp, Ifi203, Ikzf2, Ikzf5, Ilf3, Irf2bpl, Jade1, Kcnn3, Kdm3b, Kdm7a, Kif3c, Kitl, Klhdc10, Klhl42, Kpna6,
Kras, Krtap13-1, Lin28b, Lin7c, Lmcd1, Lmx1a, Lpar3, Lrch2, Ly6h, Lysmd2, Macir, Macrod2, Map1b, Map6, Mapk6, Mapkbp1, Marcks, Mast4, Mcf2l, Mecp2, Med12l, Med13, Med7, Meis1, Mgarp,
Mier3, Mindy4, Mlf1, Mpped2, Msi2, Msmo1, Mstn, Mtcl1, Myb, Myef2, Myo5a, Naa20, Nav2, Nbeal1, Ncoa2, Ndst2, Nectin3, Nin, Nlk, Noct, Nol4l, Nova1, Npepps, Nr2c2, Nrip3,
Nudt7, Omg, Onecut2, Osbpl1a, Otud4, Pacs2, Pank2, Paqr7, Pcdhga8, Pcdhgb6, Pdcd4, Pds5b, Pfkm, Pfn4, Phip, Pigh, Plag1, Plekhf2, Pogz, Pou4f2, Ppig, Ppm1b, Ppp3cb, Psma1, Ptbp2,
Ptbp3, Ptpdc1, Ptprg, Qki, Rab5c, Rab5if, Rala, Ralyl, Ranbp2, Ranbp9, Rbm8a, Rcan3, Rcn2, Reep1, Rffl, Rfx7, Rgs7, Rimbp2, Rmnd5a, Rnf145, Rnf19b, Rnf20, Rnf220, Rnf44, Rpap2,
Rragb, Rsbn1, Rsu1, Rybp, Ryk, Samd8, Saraf, Scrg1, Sdc2, Sec11a, Sec14l1, Sec23b, Secisbp2l, Sel1l3, Sephs1, Septin11, Serinc4, Serpinh1, Sertad2, Setdb1, Sfpq, Shb, Shisa6, Sinhcaf, Sirpa,
Slc24a2, Slc25a11, Slc30a10, Slc41a1, Slc43a1, Slc72a1, Smim15, Smr2, Smyd3, Snrk, Snrnp27, Sos2, Sox5, Sox6, Sox7, Spink6, Sptssb, Srcin1, Srgap2, Srpk2, Srsf9, Ssh3, Stau2, Stc1, Stim1,
Suclg1, Sybu, Syt1, Taco1, Tanc1, Tank, Tardbp, Tasp1, Tbc1d22b, Tcf12, Terf2ip, Tesk2, Tia1, Tmbim6, Tmed9, Tmem178b, Tmem232, Tmem39b, Tmem60, Tmem86a, Top1, Tpx2, Tram1, Triap1, Tril,
Tspan3, Ttc28, Uap1, Ubap2l, Ube2e1, Ube2e3, Ube2n, Ube2v1, Ube2v2, Ubn1, Ubn2, Ubtf, Ugcg, Usf3, Uso1, Usp11, Usp12, Usp24, Usp28, Usp6nl, Usp9x, Utp18, Vav3, Vcpip1, Wfdc6a,
Wfdc6b, Wtap, Ybx1, Zbtb10, Zbtb22, Zeb2, Zfp148, Zfp24, Zfp646, Zfp711, Zfp866, Zfp987
